Organism: Homo sapiens
Source: miEAA, NPInter mature

microRNAs (48):
hsa-miR-103a-2-5p, hsa-miR-124-3p, hsa-miR-1248, hsa-miR-1264, hsa-miR-1276, hsa-miR-1281, hsa-miR-129-2-3p, hsa-miR-16-1-3p, hsa-miR-186-3p, hsa-miR-1976, hsa-miR-19a-3p, hsa-miR-19b-1-5p, hsa-miR-19b-2-5p, hsa-miR-21-3p, hsa-miR-2115-3p, hsa-miR-218-1-3p, hsa-miR-223-3p, hsa-miR-26b-3p, hsa-miR-297, hsa-miR-30a-3p, hsa-miR-30d-3p, hsa-miR-30e-3p, hsa-miR-3133, hsa-miR-3148, hsa-miR-3183,
hsa-miR-320a-3p, hsa-miR-320b, hsa-miR-320c, hsa-miR-320d, hsa-miR-330-3p, hsa-miR-361-3p, hsa-miR-3691-3p, hsa-miR-383-5p, hsa-miR-4301, hsa-miR-4328, hsa-miR-486-3p, hsa-miR-491-3p, hsa-miR-496, hsa-miR-516a-3p, hsa-miR-516b-3p, hsa-miR-541-3p, hsa-miR-548l, hsa-miR-561-3p, hsa-miR-583, hsa-miR-590-3p, hsa-miR-629-3p, hsa-miR-675-3p, hsa-miR-9-3p

microRNA set: CSPG5
